phenylalanine-tRNA ligase activity
Caenorhabditis elegans, Gene Ontology annotations

Catalysis of the reaction: ATP + L-phenylalanine + tRNA(Phe) = AMP + diphosphate + L-phenylalanyl-tRNA(Phe).

Identifier: GO:0004826
Synonyms: phenylalanyl-tRNA synthetase activity
Parent terms: is a aminoacyl-tRNA ligase activity
Aspect: molecular function
Evidence codes: IBA biological aspect of ancestor; IEA electronic annotation

Genes annotated directly (4):
- Y54E10A.6 (B3/B4 tRNA-binding domain-containing protein): enables, IEA
- fars-3 (Phenylalanine--tRNA ligase beta subunit): contributes to, IBA | enables, IEA
- fars-1 (phenylalanine--tRNA ligase): enables, IEA; IBA
- fars-2 (phenylalanine--tRNA ligase): enables, IEA; IBA
